Organism: Homo sapiens
Source: DGIdb

Targets (43):
- TBXA2R (thromboxane A2 receptor): NCI
- UGT1A6 (UDP glucuronosyltransferase family 1 member A6): PharmGKB
- GRIN1 (glutamate ionotropic receptor NMDA type subunit 1): NCI
- CCR2 (C-C motif chemokine receptor 2): NCI
- OPRM1 (opioid receptor mu 1): agonist; DTC, GuideToPharmacology, TEND, TdgClinicalTrial
- ARVCF (ARVCF delta catenin family member): PharmGKB
- CYP3A4 (cytochrome P450 family 3 subfamily A member 4): PharmGKB
- GCG (glucagon): NCI
- NR4A1 (nuclear receptor subfamily 4 group A member 1): NCI
- MAPK14 (mitogen-activated protein kinase 14): NCI
- TLR2 (toll like receptor 2): PharmGKB
- DRD2 (dopamine receptor D2): NCI
- UGT1A3 (UDP glucuronosyltransferase family 1 member A3): PharmGKB
- PER1 (period circadian regulator 1): NCI
- OPRD1 (opioid receptor delta 1): agonist; GuideToPharmacology, TEND, TdgClinicalTrial
- ITGAM (integrin subunit alpha M): NCI
- GRM1 (glutamate metabotropic receptor 1): NCI
- OPRK1 (opioid receptor kappa 1): agonist; GuideToPharmacology, TEND, TdgClinicalTrial
- CCKBR (cholecystokinin B receptor): NCI
- CYP2B6 (cytochrome P450 family 2 subfamily B member 6): PharmGKB
- ABCC3 (ATP binding cassette subfamily C member 3): PharmGKB
- OPN4 (opsin 4): TTD
- CYP2D6 (cytochrome P450 family 2 subfamily D member 6 (gene/pseudogene)): PharmGKB
- TAOK3 (TAO kinase 3): PharmGKB
- ABCB1 (ATP binding cassette subfamily B member 1): DTC
- UGT1A10 (UDP glucuronosyltransferase family 1 member A10): PharmGKB
- UGT1A4 (UDP glucuronosyltransferase family 1 member A4): PharmGKB
- CYP1A2 (cytochrome P450 family 1 subfamily A member 2): PharmGKB
- CYP3A5 (cytochrome P450 family 3 subfamily A member 5): PharmGKB
- PDYN (prodynorphin): NCI
- LPAR2 (lysophosphatidic acid receptor 2): NCI
- CYP2C9 (cytochrome P450 family 2 subfamily C member 9): PharmGKB
- UGT1A8 (UDP glucuronosyltransferase family 1 member A8): PharmGKB
- F2R (coagulation factor II thrombin receptor): NCI
- UGT1A5 (UDP glucuronosyltransferase family 1 member A5): PharmGKB
- UGT1A7 (UDP glucuronosyltransferase family 1 member A7): PharmGKB
- RHBDF2 (rhomboid 5 homolog 2): PharmGKB
- SYP (synaptophysin): NCI
- TXNRD2 (thioredoxin reductase 2): PharmGKB
- IL1B (interleukin 1 beta): PharmGKB
- HMOX2 (heme oxygenase 2): NCI
- SULT1A4 (sulfotransferase family 1A member 4): PharmGKB
- UGT1A9 (UDP glucuronosyltransferase family 1 member A9): PharmGKB

Compound: PAREGORIC
